Organism: Mus musculus (genes given as human orthologs)
Source: Harmonizome dataset MPO Gene-Phenotype Associations
Set type: phenotype
Association: gene-phenotype associations from phenotyping studies of knockout mice
Measurement: association by various assays depending on phenotype

Genes (19):
VCL LATS1 NONO IP6K2 LUM PAK2 CACYBP CBX7 ING1 FBXO4 MDM2 PHF14 DOK1 PML PATZ1 PIK3CA ACP1 TP53 RBL1

Gene set: increased fibroblast proliferation
greater the expansion rate of a fibroblast cell population by cell division (Mammalian Phenotype Ontology, MP_0011703)
Link: http://www.informatics.jax.org/searches/Phat.cgi?id=MP:0011703
